# RXR 22108803 ChIP-Seq LS180 Human

Organism: Homo sapiens
Source: Enrichr library ChEA 2022
Set type: target genes near binding peaks of a transcription factor in ChIP experiments
Resource: https://maayanlab.cloud/chea3/

Genes (427):
RUMY4, NOG, SASH1, RIMBP2, KCNJ2, VPS13C, PCTP, CCPG1, PRR16, SLC39A11, ATXN2, TNFRSF13B, WARS2, DHX40, FOSL2, OR2Y1, STAB2, TMEM220, SPRY2, EGLN3, FAM20C, PLIN1, IREB2, CYP4F12, LSM4,
FRG2C, LONRF1, RPS24, ADAT2, ZNF609, RPH3AL, CDC42BPA, SYNE2, LSAMP, TSSK6, DIP2B, MAL2, ALPL, SLC2A10, LY75, FLNC, CBLN2, LRRTM4, CAST, ACSL5, GNS, THY1, EPSTI1, IFNA1, GPR158,
NOD1, CEP68, SLC30A6, GMPR, DEFB136, DPP6, THRB, KCTD11, FEM1C, DNAJC10, OR4A47, TERT, BEGAIN, ME3, UPP1, LIMS1, ZNF469, PELI1, SACK1H, DUSP14, LDB2, SORCS1, EPHA8, OR1N1, IPO5,
FNIP2, HSD3B1, NPHP3, ALDH3B2, NRG4, CBX4, OLAH, BBS10, DNAJB4, NSMCE2, OTUB1, CST7, TIE1, DCP1A, DDX25, FAM90A7, SH3PXD2A, ZBTB5, ID2, SPRED1, MYC, PITX2, ELOVL6, ANGPTL2, MICAL2,
CAMK2D, EI24, JARID2, PPIAL4C, EMP1, PANX3, SLC6A13, PRRX1, TOMM5, ESR1, LCAT, TOP2A, HELT, MAPK1, HS6ST2, SLC39A10, SSR3, BOLA3, CEBPD, TXNDC5, EXOC2, KIF2B, NFATC3, HSBP1, ELF5,
ADAMTS9, KCNV1, BMP7, CALML5, GFM1, LENG8, MSRB2, CARD14, IRAK2, HECW2, BARX2, PAICS, ZBTB7A, FBXO11, ZNF703, FKBP4, RASSF10, TMSB4Y, PLEKHM2, DLK1, PRKCE, USP24, RNF4, LRRC10B, NOVA2,
FGFR2, ZNF845, ANKRD36B, ZNF697, AEBP2, OSR1, CYP4F22, IGLON5, RAP2B, IRF7, SIX1, SHANK2, WSB1, FOLH1, ZNF281, GUCA1C, INTU, PARM1, LRIT3, SNX27, GRIP1, AMN1, ZPLD1, RXRG, KLF6,
GUCA2A, FRG1, ILDR2, HINT3, SCEL, ACTR10, PDRG1, FAM124B, PRDM15, TCF4, DLG1, DAOA, SEMA4D, KCNG1, UVRAG, ABCA13, TCF7L1, FOXD4L3, ZBTB7C, GSK3B, FAM181B, MYO16, WNT4, SUDS3, SDK2,
ZNF608, PIGL, FEZ2, MBTPS1, CDC42EP2, SOX9, ABCD4, CDC42EP3, NBPF1, ATP1A1, OSTF1, CCNI, ARHGAP20, ATP6V0D1, SLC45A4, BANP, AREG, NLRP5, CDH8, LBR, LRRFIP2, LMOD1, CBLB, AQP7, ARL4C,
APBA1, TTC8, UNC5D, CCNG2, FOXA3, FAM120B, CD84, SLC12A4, SACK1G, FHAD1, GPR6, PHLDB3, ATXN2L, ERMP1, FAM90A8, SH3RF1, SULT1C2, CLIC5, CDC42EP1, ZBTB10, RAB10, ANKH, NIN, DNAH6, MMP16,
CARHSP1, SLC6A19, MMADHC, PKDCC, CAMSAP1, ABCB4, OR4D6, TCEA3, ZFAND5, GAL, PPP4R4, MDGA2, HLF, TBC1D22A, ZNF507, ABR, APOD, CAV1, MLLT3, HORMAD2, ST3GAL1, RBM19, HTR2A, DUSP10, ADRB2,
ZFAND2B, LAMP1, PON2, GRID2, CPO, HMOX1, GRIA1, ZNF839, DDHD1, SLCO1C1, YWHAH, HTR1A, PBX1, PLCL1, ZNF716, DERA, DIRAS2, TOM1L1, LRP6, EEPD1, TNFRSF21, ELAVL2, PLA2G2D, SEMA6A, GRAP,
GRHL3, MAML3, AIP, SYN3, OTOP1, GRAPL, APCDD1L, SYT10, MSI2, SPRY3, RHBDF2, YWHAG, PHKB, PARD3, GNAI3, CLPTM1L, TULP1, FLRT1, FAM76B, HOMER3, TTC28, PCBP1, ABTB2, PLIN2, POU2AF1,
DDI2, ZNF462, SSBP3, GPD1L, DACH1, CCT8L2, TOMM34, SERBP1, GLYATL1, PSG7, KCNJ15, KCNJ1, ENPP5, ASGR1, GJA1, ZNF607, ANXA2, CARD18, MPPE1, ZNF831, FZD10, PLBD1, DAB2, S1PR2, MAD2L1,
CDK5RAP3, SALL1, SGCG, TTC17, KCNIP4, UROS, SETBP1, UQCRB, DIO2, OR6K6, NDUFAF1, ISX, TET2, KRTAP5-10, TRAK1, KIF5B, TRMT2A, TMEM54, EVX1, MAML1, TRIL, VAX2, SLITRK1, TRERF1, SLC25A20,
DST, RHOH, IGF1R, ZFP36L2, TMEM62, PLEKHH1, CRADD, XYLT1, RASEF, LILRA2, EPM2A, STT3B, MECOM, ZBED5, STX1B, TPSD1, SLC4A10, OR2AG2, NFIA, CD247, BRWD3, BPY2C, ADPGK, G2E3, PABPC4,
NTNG2, BCL2L1, ALDH9A1, MYD88, IRS2, REL, CLSTN1, XKR3, KLF10, DCC, RFT1, ROCK2, MRC2, LRRN2, LAMB4, TRAM2, TMEM117, EPHA3, MTHFD1, CAPN1, NEDD9, SLC10A2, GIMAP8, KCNJ16, IFFO2,
MSX2, GRIK2

Study: PMID:22108803
